# TNKS2-AS1

Organism: Homo sapiens
Source: Enrichr library lncHUB lncRNA Co-Expression
Set type: genes whose expression correlates most with the named gene across public RNA-seq samples
Resource: https://amp.pharm.mssm.edu/lnchub/

Genes (100):
ALKBH2, ALKBH4, ANKRD13C-DT, ARIH2OS, ARL16, AURKAIP1, BACC1, BAD, BANF1, BCL7C, BEX3, BRICD5, C1orf122, C1orf50, C2orf76, C6orf52, CCDC12, CCDC124, CCDC142, CCDC167, CDPF1, CINP, COA5, COA8, COPS9,
CORT, CUEDC2, CZIB, DGCR6L, DGUOK, DMAP1, DNAJC8, DNLZ, ELOF1, ELP5, ELP6, ERI3, FAM229B, FDX2, FIBP, FMC1, GADD45GIP1, GPATCH3, GPR137, HDGFL2, HSD11B1L, ILKAP, ING4, KLHDC3, LAMTOR4,
LSM10, MCRIP1, MDP1, MIIP, MRPL28, MRPL52, MRPL53, MRPS11, NAA38, NDUFA11, NDUFA13, NDUFAF8, NDUFS3, PARK7, PEX39, POLR2F, POLR2G, POLR2J, POP5, PRADC1, PRR3, RFXANK, RNASEH2C, RNF25, SMIM11,
SMIM11B, SRRM5, STKLD1, SVBP, SWI5, TCEA2, TFPT, THAP3, TRIR, TSR3, TTLL1, TXN2, TXNL4A, TZMP1, UBL7, UBXN1, USE1, VCF2, WDR83, WDR83OS, YBEY, ZMAT5, ZNF32, ZNF428, ZNF691
